Set: TG(20:3(5Z,8Z,11Z)/20:4(5Z,8Z,11Z,14Z)/18:2(9Z,12Z))
Species: Homo sapiens
Database: Harmonizome dataset HMDB Metabolites of Enzymes
Link: http://www.hmdb.ca/metabolites/HMDB51214
Set type: metabolite
Association: protein-metabolite associations by manual literature curation
Measurement: association by literature curation

Genes (34):
- APOA1 (apolipoprotein A1)
- APOA4 (apolipoprotein A4)
- APOA5 (apolipoprotein A5)
- APOB (apolipoprotein B)
- APOC3 (apolipoprotein C3)
- APOE (apolipoprotein E)
- CD36 (CD36 molecule (CD36 blood group))
- CEL (carboxyl ester lipase)
- CES1 (carboxylesterase 1)
- CETP (cholesteryl ester transfer protein)
- CPT1A (carnitine palmitoyltransferase 1A)
- CPT1B (carnitine palmitoyltransferase 1B)
- CPT2 (carnitine palmitoyltransferase 2)
- DGAT1 (diacylglycerol O-acyltransferase 1)
- DGAT2 (diacylglycerol O-acyltransferase 2)
- LIPA (lipase A, lysosomal acid type)
- LIPC (lipase C, hepatic type)
- LIPE (lipase E, hormone sensitive type)
- LIPF (lipase F, gastric type)
- LIPG (lipase G, endothelial type)
- LPL (lipoprotein lipase)
- MGLL (monoglyceride lipase)
- MOGAT1 (monoacylglycerol O-acyltransferase 1)
- MOGAT2 (monoacylglycerol O-acyltransferase 2)
- MOGAT3 (monoacylglycerol O-acyltransferase 3)
- MTTP (microsomal triglyceride transfer protein)
- P4HB (prolyl 4-hydroxylase subunit beta)
- PLB1 (phospholipase B1)
- PNLIP (pancreatic lipase)
- PNLIPRP1 (pancreatic lipase related protein 1)
- PNLIPRP2 (pancreatic lipase related protein 2 (gene/pseudogene))
- PNPLA3 (patatin like domain 3, 1-acylglycerol-3-phosphate O-acyltransferase)
- PNPLA4 (patatin like domain 4, phospholipase and triacylglycerol lipase)
- SLC27A1 (solute carrier family 27 member 1)
